Relations of Homo sapiens CACNB2 in MSigDB transcription factor motif sets, through Pathway Commons

CACNB2 has its expression controlled by CEBPA; CEBPB; CREB1; DDIT3; ESRRA; FOXF2; GATA1; GATA6; GFI1; HMX1; HNF1A; HNF4A; IRF1; KAT2B; LEF1; MAZ; MYB; MYOD1; NF1; NFE2L2; NHLH1; REPIN1; RORA; SF1; SMAD1.
CACNB2 has its expression controlled by SMAD3; STAT5A; TCF12; TCF3; TFAP4; TP53; UBP1; YY1; ZBTB18; ZEB1.